Organism: Homo sapiens
Source: DIANA-TarBase v9

Targets supported by HITS-CLIP (78):
- CALM1 (calmodulin 1)
- UBE3C (ubiquitin protein ligase E3C)
- MTURN (maturin, neural progenitor differentiation regulator homolog)
- TBC1D9 (TBC1 domain family member 9)
- ZFHX4 (zinc finger homeobox 4)
- RIC1 (RIC1 partner of RAB6A GEF complex)
- ZC3H7B (zinc finger CCCH-type containing 7B)
- NGEF (neuronal guanine nucleotide exchange factor)
- DENND4C (DENN domain containing 4C)
- CDH11 (cadherin 11)
- SESTD1 (SEC14 and spectrin domain containing 1)
- DPP8 (dipeptidyl peptidase 8)
- ROBO1 (roundabout guidance receptor 1)
- ZNF641 (zinc finger protein 641)
- TMEM185B (transmembrane protein 185B)
- DDX21 (DExD-box helicase 21)
- PCNX1 (pecanex 1)
- KIF5A (kinesin family member 5A)
- TBC1D15 (TBC1 domain family member 15)
- PCBP3 (poly(rC) binding protein 3)
- UBE2K (ubiquitin conjugating enzyme E2 K)
- PPIL1 (peptidylprolyl isomerase like 1)
- SLC4A7 (solute carrier family 4 member 7)
- MTX3 (metaxin 3)
- EDNRA (endothelin receptor type A)
- XPO7 (exportin 7)
- ERCC6L (ERCC excision repair 6 like DNA helicase)
- CHD8 (chromodomain helicase DNA binding protein 8)
- DLG5 (discs large MAGUK scaffold protein 5)
- LUC7L (LUC7 like)
- HMBOX1 (homeobox containing 1)
- UBR3 (ubiquitin protein ligase E3 component n-recognin 3)
- ANKRD50 (ankyrin repeat domain 50)
- HMGN3 (high mobility group nucleosomal binding domain 3)
- PSMD13 (proteasome 26S subunit, non-ATPase 13)
- UBE3A (ubiquitin protein ligase E3A)
- SOS2 (SOS Ras/Rho guanine nucleotide exchange factor 2)
- DNAJC3 (DnaJ heat shock protein family (Hsp40) member C3)
- RPN2 (ribophorin II)
- CSDE1 (cold shock domain containing E1)
- ESYT1 (extended synaptotagmin 1)
- TCERG1 (transcription elongation regulator 1)
- SMG1 (SMG1 nonsense mediated mRNA decay associated PI3K related kinase)
- NUP153 (nucleoporin 153)
- JADE1 (jade family PHD finger 1)
- DESI2 (desumoylating isopeptidase 2)
- DDX20 (DEAD-box helicase 20)
- AP2B1 (adaptor related protein complex 2 subunit beta 1)
- CLGN (calmegin)
- SUPT16H (SPT16 homolog, facilitates chromatin remodeling subunit)
- FBXW7 (F-box and WD repeat domain containing 7)
- RBM12 (RNA binding motif protein 12)
- DNAJB5 (DnaJ heat shock protein family (Hsp40) member B5)
- SKI (SKI proto-oncogene)
- PPP3R1 (protein phosphatase 3 regulatory subunit B, alpha)
- RSPRY1 (ring finger and SPRY domain containing 1)
- INTS6 (integrator complex subunit 6)
- COMMD3-BMI1 (COMMD3-BMI1 readthrough)
- IGSF3 (immunoglobulin superfamily member 3)
- PKN2 (protein kinase N2)
- ESRRA (estrogen related receptor alpha)
- EFNA3 (ephrin A3)
- MYEF2 (myelin expression factor 2)
- SMC2 (structural maintenance of chromosomes 2)
- C2CD5 (C2 calcium dependent domain containing 5)
- TMCC1 (transmembrane and coiled-coil domain family 1)
- LRRC59 (leucine rich repeat containing 59)
- ZNF740 (zinc finger protein 740)
- NCOR1 (nuclear receptor corepressor 1)
- RPS14 (ribosomal protein S14)
- HNRNPL (heterogeneous nuclear ribonucleoprotein L)
- XBP1 (X-box binding protein 1)
- LRRN1 (leucine rich repeat neuronal 1)
- BMI1 (BMI1 proto-oncogene, polycomb ring finger)
- FAM135A (family with sequence similarity 135 member A)
- FKBP3 (FKBP prolyl isomerase 3)
- ICA1 (islet cell autoantigen 1)
- GREB1 (growth regulating estrogen receptor binding 1)

microRNA: hsa-miR-548az-5p
